microRNA set: lipase binding (GO:0035473)
Species: Homo sapiens
Database: miEAA, GO Annotations indirect mature

microRNAs (106):
- hsa-miR-3659
- hsa-miR-5590-3p
- hsa-miR-3162-3p
- hsa-miR-17-5p
- hsa-miR-519a-3p
- hsa-miR-373-5p
- hsa-miR-6790-3p
- hsa-miR-885-5p
- hsa-miR-6821-3p
- hsa-miR-371a-5p
- hsa-miR-3691-3p
- hsa-miR-8071
- hsa-miR-383-3p
- hsa-miR-20a-5p
- hsa-miR-519d-3p
- hsa-miR-4781-3p
- hsa-miR-4668-3p
- hsa-miR-4755-3p
- hsa-miR-342-3p
- hsa-miR-519b-3p
- hsa-miR-193b-3p
- hsa-miR-3165
- hsa-miR-7151-5p
- hsa-miR-519c-3p
- hsa-miR-95-5p
- hsa-miR-6784-3p
- hsa-miR-588
- hsa-miR-4667-3p
- hsa-miR-4701-5p
- hsa-miR-513a-5p
- hsa-miR-4531
- hsa-miR-4469
- hsa-miR-1197
- hsa-miR-378a-5p
- hsa-miR-106a-5p
- hsa-miR-552-3p
- hsa-miR-20b-5p
- hsa-miR-485-5p
- hsa-miR-7156-3p
- hsa-miR-1470
- hsa-miR-4454
- hsa-miR-499b-5p
- hsa-miR-138-2-3p
- hsa-miR-5186
- hsa-miR-6865-3p
- hsa-miR-6880-5p
- hsa-miR-6767-3p
- hsa-miR-624-5p
- hsa-miR-5703
- hsa-miR-4716-5p
- hsa-miR-4796-3p
- hsa-miR-1178-3p
- hsa-miR-649
- hsa-miR-4516
- hsa-miR-149-5p
- hsa-miR-30a-5p
- hsa-miR-6862-3p
- hsa-miR-142-5p
- hsa-miR-371b-5p
- hsa-miR-509-3-5p
- hsa-miR-7153-3p
- hsa-miR-8080
- hsa-miR-548ah-5p
- hsa-miR-372-5p
- hsa-miR-767-5p
- hsa-miR-7703
- hsa-miR-197-3p
- hsa-miR-3187-3p
- hsa-miR-106b-5p
- hsa-miR-4325
- hsa-miR-1911-5p
- hsa-miR-3174
- hsa-miR-4435
- hsa-miR-4780
- hsa-miR-4418
- hsa-miR-6131
- hsa-miR-4293
- hsa-miR-6848-3p
- hsa-miR-509-5p
- hsa-miR-3609
- hsa-miR-6790-5p
- hsa-miR-335-5p
- hsa-miR-502-5p
- hsa-miR-4658
- hsa-miR-140-3p
- hsa-miR-7977
- hsa-miR-6843-3p
- hsa-miR-3620-3p
- hsa-miR-574-5p
- hsa-miR-4434
- hsa-miR-615-3p
- hsa-miR-3663-5p
- hsa-miR-500b-3p
- hsa-miR-616-5p
- hsa-miR-1184
- hsa-miR-1228-3p
- hsa-miR-93-5p
- hsa-miR-26b-5p
- hsa-miR-548s
- hsa-miR-526b-3p
- hsa-miR-4790-3p
- hsa-miR-3613-3p
- hsa-miR-6501-3p
- hsa-miR-6869-5p
- hsa-miR-548p
- hsa-miR-6721-5p
